Organism: Drosophila melanogaster
Source: FlyEnrichr library GO Biological Process GeneRIF
Set type: genes linked to the term through PubMed papers that mention both

Genes (10):
- chb (chromosome bows)
- dap (dacapo)
- dpy (dumpy)
- Fancm (Fanconi anemia group M helicase)
- gnu (giant nuclei)
- Idgf1 (Imaginal disc growth factor 1)
- Idgf3 (Imaginal disc growth factor 3)
- mRpL55 (mitochondrial ribosomal protein L55)
- Pten (Phosphatase and tensin homolog)
- Ubx (Ultrabithorax)

Set: regulation of mitotic recombination (GO:0000019)
